Organism: Mus musculus
Source: Gene Ontology annotations
Aspect: biological process
Evidence codes: ISO sequence orthology

Genes annotated directly (2):
- Mtor (mechanistic target of rapamycin kinase): involved in, ISO
- Nr1h4 (nuclear receptor subfamily 1, group H, member 4): involved in, ISO

Further genes annotated to more specific terms (215):
Wdr5, Ogt, Avpr1b, Ppp4r3b, Ranbp2, Pdk4, Hnf4a, Fgl1, Scarb2, Prkag3, Mup4, Cry1, Zmpste24, Irs1, Ppp1r3d, Nr3c1, Rorc, Phka1, Plcd1, Zfp92, Slc45a3, Mtcl2, Actn3, Sorbs1, Epm2aip1,
Obp2a, Gpld1, Zfp692, Il3, Aldob, Creb1, Src, C1qtnf3, Adcy10, Slc25a12, Mlycd, Ap2a1, Mup11, Plek, Slc2a6, Ppp1r3c, Mup2, Trim63, Eif6, Dgkq, Gpd1, Ptafr, Phkb, Ddb1, Ppargc1a,
Tox4, C1qtnf2, Pou1f1, Git1, Ppp2ca, Pth, Slc4a1, Ddit4, Khk, Nfe2l1, Ptger4, Lhcgr, Sesn2, Cd36, Grb10, Gcg, Flcn, Sik1, Ptpn2, Pask, Ep300, Grk2, Hif1a, Mup1, Foxk1,
Rora, Akt1, Mst1, Nfkb1, Mlxipl, Egf, Lep, Tigar, Pmaip1, Foxo1, Mtch2, Hsd11b1, Mir143, App, Gper1, Lcmt1, Gpt, Arpp19, Kat2a, Pdgfb, Prkg1, Arl2, Gnb3, Ncoa2, Dyrk2,
Ppp1r3b, Cltc, Insr, Igfbp3, Bckdk, Myh9, Oprm1, Hdac4, Nkx1-1, Mup5, Serpina12, Myc, Trp53, Stk11, Ppp1ca, Nupr1, Pth1r, Mlst8, Ntsr1, Nnmt, Psen1, Arrb1, Lepr, Zbtb20, Mup3,
Supt20, Erfe, Pdk2, Ins2, Stat3, C1qtnf12, Myog, Pomc, Ppp1cb, Gck, Tff3, Mas1, Prkaa2, Htr2a, Sirt7, Slc35b4, Uchl1, Prkaa1, Dgat2, Pfkfb1, Igf1, Ier3, Igf2, Snca, Ppp1r3a,
Adora2b, Gapdhs, Trex1, Nr0b1, Gfpt1, Acadm, Hmgb1, Mir1a-2, Rgn, Ins1, C1qtnf1, Adcyap1r1, Pdk3, Ppara, Gsk3b, Ifng, Kat2b, P2rx7, Prkag1, Ppp1r3g, Usp7, Clk2, Nln, Adipoq, Phkg2,
Jmjd8, Sirt6, Prkag2, P2ry6, Akt2, P2ry1, Zbtb7a, Ppp1r3e, Rptor, Mir1a-1, Acacb, Tgfb1, Inpp5k, Cbfa2t3, Irs2, Esrrb, Pdk1, Prxl2c, Has2, Smpd3, Gnmt, Enpp1, Igfbp4, Prkaca, Foxk2,
Adipor1, Xpc, Ppp4r3a, Slc4a4, Pgp, Il6, Arnt, Adra1b, Fbp1, Sirt1, Tcf7l2, Ppp1r3f, Ctdspl2, Ncor1, Cd244a

GO term: regulation of carbohydrate metabolic process
Any process that modulates the frequency, rate or extent of the chemical reactions and pathways involving carbohydrates.
Identifier: GO:0006109
Synonyms: regulation of carbohydrate metabolism
Parent terms: is a regulation of primary metabolic process
Regulates: regulates carbohydrate metabolic process
Child terms with annotated genes: regulation of glucose metabolic process (127); regulation of polysaccharide metabolic process (53); regulation of carbohydrate biosynthetic process (133); regulation of carbohydrate catabolic process (80); negative regulation of carbohydrate metabolic process (68); positive regulation of carbohydrate metabolic process (112)
